Organism: Mus musculus
Source: MSigDB 2026.2.Mm, Mammalian Phenotype Ontology

Members (37):
Cyba Izumo1r Fbn2 Wbp2 Cbr2 Usp54 Sfpq Mib2 Gna11 Nrgn Ush1c Cybc1 Col1a2 Pitx3 Wdr45 Vamp8 Nfkb1 Chd9 Relb Wac Col4a3 Slc38a10 Nsun2 Oat Slco1b2
Cpa1 Duoxa2 Sytl1 Hr Cisd2 Prkab1 Gdap2 Gimap6 Gosr2 Mybpc3 Prss3b Fkbp10

Gene set: MP_DECREASED_CIRCULATING_AMYLASE_LEVEL
reduction in the concentration of a group of amylolytic enzymes that cleave starch, glycogen, and related alpha-1,4-glucans in the blood
Exact source: MP:0008805
